Organism: Homo sapiens
Source: Harmonizome dataset GDSC Cell Line Gene Expression Profiles
Set type: cell line
Association: gene-cell line associations by differential expression of gene across cell lines
Measurement: gene expression by microarray

High expression (146):
CCT6A, GMPPA, FAT2, SLC3A2, SLC33A1, MVD, HMGCR, CSNK1G1, SERINC3, PRMT8, DSG3, SC5D, SLC35H1, MRPS17, CHCHD2, RDH11, NIPSNAP2, REG1A, STX5, MCC, LANCL2, STARD5, CDKN2B, RNF170, STT3A,
OLR1, SLC6A9, SULT1E1, SCPEP1, GJB5, DERL2, MMP13, RBM7, ATP1B3, ARFRP1, GTF2F2, TRIM5, SCD, HSPB3, IL36G, ZFPL1, ECM2, CMKLR2, CLCA4, YIPF5, SNX19, DUSP11, SCRN3, RBCK1, GABARAPL1,
PDZD2, DSC3, TMEM39A, SAMD9, TFG, MMP28, RAB6A, MICALL1, FGFBP1, DHCR7, CLCA2, ARCN1, HBEGF, ATG13, RC3H2, LAMP3, NFE2L1, UFM1, RSAD2, COL17A1, SOS2, NRBF2, RPL36AL, SLC35A5, FKBP2,
OAS2, IFIT1, LRRC8D, KRT17, SOX15, DDIT3, FZD6, KRT15, HERC6, KCNG1, C9, IFIT3, PLSCR1, SNX24, NDEL1, KIAA0753, CYP39A1, EGFR, NPL, ATG5, FDPS, IGBP1, GPR87, TRIM29, DNAJC10,
PERP, SEC63, ACSL3, HMGCS1, CPEB3, DNAJC3, TLCD3A, ARTN, DNM1L, SEC61A1, KRT5, TMBIM1, FABP4, MSMO1, SERPINB13, SEC14L2, KRT1, TSC22D3, LPCAT3, DHRS12, GPALPP1, TRIM25, ECHDC1, EIF2S2, SSR3,
PIK3C2G, SLC7A5, ID1, SLCO1B3, CCIN, KRT14, PCDHGA3, TARS1, USP18, GPR39, NT5C2, WDR41, FER, FYB1, CMAS, PRKAB2, CASP4, MPZL2, MED21, BRMS1, ARG2

Low expression (351):
POLR3K, SAE1, FRMPD1, CLDN10, RECQL4, OR10H2, MPDU1, SLC16A8, TSFM, CIT, QPCTL, ROM1, FAM89B, KCNJ4, ZNF692, SYNGR4, ANKRD53, FOXD2, ZNF672, ROR1, CRP, S1PR2, INPP5B, POLR2I, APOLD1,
ANP32E, TEC, RDH8, ADCY2, DIO2, CCNE1, FHOD1, LDB3, MRPL9, POLD1, ALDH1A2, TUBB2B, ZNF324B, ZIC3, TECTA, ITGBL1, INSR, POSTN, GOLPH3L, TUBA1B, CEACAM8, WDHD1, GINS2, INCENP, BLM,
SLC29A1, SLC5A4, PSMB4, CRAT, GRID2, BIRC7, RAD54L, JRK, TRIM68, DCHS2, DLG4, L3MBTL1, MYBL2, GSPT2, CASR, RNF144A, POMT1, TIMM13, TAT, PRR7, TRIAP1, STMN1, HESX1, SHCBP1, TYMS,
BAIAP3, PIWIL1, SCARB1, TAS2R9, SOD1, HCG4B, DTL, CCNE2, LOC390998, CCL11, PDE6H, GABRA1, CD1B, NRSN2, E2F1, SRY, CUX2, CHAF1A, AGER, WNT11, TFDP3, NME3, REPIN1, COMP, ZP2,
CSHL1, MUC16, BRCA1, CAPN10, TEX11, TNMD, SCIN, SH3YL1, GUCY2F, ALPL, RFC5, CEP68, ARG1, CRYGD, GUSB, CNGB1, RACGAP1, CR2, CDH22, THRA, PPIH, CXCR4, AP3B2, DDX28, RRP1B,
UBASH3A, SLC19A1, NOMO3, NCAPH, KCNG2, GCN1, KCNK5, MACROD1, ZNF334, PMEL, ORC6, CENPU, MYOT, SOX3, PPBP, ANGPTL3, FANCI, FGFR4, MAST2, ZBTB39, GNB3, ADAM11, SNRNP27, INTS8, IFNA4,
ROS1, TYROBP, SLC2A11, CDK2, NELFA, ZNF250, STARD7, ZNF518A, CYSLTR2, GRM7, AIF1, MYH7B, TUFM, RRAD, MCM2, ZSCAN2, LMNB1, PRC1, CRISP1, THAP11, PDE4A, KIFC1, CYP11B1, RBPJ, CELA2A,
SOHLH2, PCDH11Y, PRSS1, MCM5, OTUD7B, IKZF4, COX15, DDX11, HCN2, EMID1, BNC2, TRPC2, DSCC1, TGM3, SLC8A2, SPI1, GGTLC2, ZEB2, TBX2, RUNDC3A, ADGRB3, PHLPP1, ABCD1, PLK4, COQ8A,
LBP, NDUFA3, MPHOSPH9, DPEP3, SNTB1, NEUROG3, ESPL1, DUT, DPT, MCM6, PRR15L, S100A1, BSPRY, DDAH2, SLITRK5, TUBA1C, ABCC8, AVPR1A, NUSAP1, LRRC3, TMPO, CCL19, RASL11B, CYRIB, HTR1D,
POLE2, CDX1, EZH2, DSC1, TRAIP, POU2F1, ANP32A, TAF5, TMA7, KIF2C, NRTN, MCM3, DCTPP1, FANCA, DPEP2, TRPC3, OR52A1, ADAM7, TAS2R13, NDUFS2, RGS11, RAD21, HCRT, SLC26A10P, CCNA2,
CRYAA, INSL6, KHDRBS1, EPHA7, KAT2A, BCORL1, NCAPG, ADNP2, VARS1, PEX6, HAUS7, RAD51, SMC1A, HLX, ZNF32, ZG16, TUBB, GJA5, TCF15, IRGC, HMGB2, KNTC1, PON1, PUF60, RFPL2,
PLEKHB1, MAD2L1, IL17B, RBM28, LOC81691, RUVBL2, CENPF, DLEC1, PRIM2, COX6B1, RMDN3, H4C3, MAPK4, GRB14, CKS2, GPN1, SIGLEC8, NUP43, CEP85, TUBGCP4, KIF22, PKMYT1, CYP2A7P1, UBR5, COX6C,
GABRE, SPAG5, GAGE3, SAMD4B, SAMD14, GPR37L1, PIP4K2B, CDH4, TOP2A, CS, ACVRL1, TYR, HNRNPL, MGRN1, DEFB1, TMEM121, PSMD4, ATP8B4, PVRIG, KCNAB2, SIGLEC1, METTL13, TIMELESS, KCNK3, GNLY,
MC3R, ATP5F1A, PPFIA4, ALDH9A1, TNS2, PFAS, CP, PSMC3IP, TTK, POU4F3, CORIN, RFK, NUP205, GYG2, NEK2, AKR7A2, NAAA, CYP4A11, ZNF124, RFC3, CALM3, RASL10A, KIF15, SLC12A7, ZNF467,
DDX25

Gene list: HSC-2
A immortal human mouth-derived cell line cell that has the characteristics: Human cell line derived from oral squamous cell carcinoma occurred in 69-yo, male patient. HLA-A 24/. TKG0487 (Deposited from Tohoku Univ.). (Cell Line Ontology, CLO_0051383)
